Organism: Homo sapiens
Source: Harmonizome
Proteins participating in complexes by manual literature curation

## TFIIA complex
Genes: GTF2A1, GTF2A2

## Homotetrameric complex NIAP
Genes: NAIP

## ITGAV-ITGB3-PPAP2b complex
A protein complex that consists of an alphaV-beta3 integrin complex bound to lipid phosphate phosphohydrolase-3. (Gene Ontology, GO_0071129)
Genes: ITGAV, ITGB3, PLPP3

## S100A10-annexin 2 complex
Genes: ANXA2, S100A10

## Rab27A-Melanophilin-MyosinVa complex
Genes: MLPH, MYO5A, RAB27A

## Yy1-Ppargc1a complex
Genes: PPARGC1A, YY1

## ITGAV-ITGB5-CYR61 complex
Genes: CCN1, ITGAV, ITGB5

## MDC1-p53BP1-SMC1 complex
Genes: MDC1, SMC1A, TP53BP1

## MRIP-MBS-RHOA complex
Genes: MPRIP, PPP1R12A, RHOA

## MAD-MAX complex
A transcriptional repressor complex that consists of a heterodimer of the bHLH-ZIP proteins Mad and Max. (Gene Ontology, GO_0070443)
Genes: MAX, MXD1

## TRPC1-TRPC3-TRPC7 complex
Genes: TRPC1, TRPC3, TRPC7

## BRD4-RFC complex
Genes: BRD4, RFC1, RFC2, RFC3, RFC4, RFC5

## Frs2-Grb2-Shp2 complex, FGF stimulated
Genes: FRS2, GRB2, PTPN11

## SMRT complex
Genes: GPS2, HDAC3, NCOR2, TBL1X, TBL1XR1

## ITGA2b-ITGB3-TLN1 complex
A protein complex that consists of an alphaIIb-beta3 integrin complex bound to talin. (Gene Ontology, GO_0070515)
Genes: ITGA2B, ITGB3, TLN1

## HNF4A-SUB1 complex
Genes: HNF4A, SUB1

## NRP1-VEGFD complex, heparin dependent
Genes: VEGFD, NRP1

## MKK4-ARRB2-ASK1 complex
Genes: ARRB2, MAP2K4, MAP3K5

## Ccd1-Axin complex
Genes: AXIN1, DIXDC1

## FGFR2-c-Cbl-Lyn-Fyn complex
Genes: CBL, FGFR2, FYN, LYN

## Cbl-Cd2ap-Flt1 complex
Genes: CBL, CD2AP, FLT1

## TLE1-TLE2 complex
Genes: TLE1, TLE2

## ITGAV-ITGB3-PXN-PTK2b complex
A protein complex that consists of an alphaV-beta3 integrin complex bound to paxillin and the FAK-related kinase Pyk2. (Gene Ontology, GO_0071097)
Genes: ITGAV, ITGB3, PTK2B, PXN

## HGF-Met complex
Genes: HGF, MET

## IL12A-IL12B-IL12RB2 complex
Genes: IL12A, IL12B, IL12RB2

## SHARP-CtBP1-CtIP complex
Genes: CTBP1, RBBP8, SPEN

## CAS-SRC-FAK complex
Genes: BCAR1, PTK2, SRC

## SCRIB-VANGL2 complex
Genes: SCRIB, VANGL2

## APH1A-PSEN2-NCSTN complex
Genes: APH1A, NCSTN, PSEN2

## HTR1A-EDG3 complex
Genes: HTR1A, S1PR3


Collection: CORUM Protein Complexes
